Disease: Cornelia de Lange syndrome 2
Species: Caenorhabditis elegans
Database: Alliance of Genome Resources disease annotations
Description: A Cornelia de Lange syndrome that has material basis in a mutation in the SMC1A gene, which encodes a subunit of the cohesin complex, on chromosome Xp11.
Identifier: DOID:0080506
Synonyms: CDLS2
Parent terms: is a X-linked dominant disease; is a Cornelia de Lange syndrome
Evidence codes: IEA electronic annotation

Associated genes (1):
- him-1 (Structural maintenance of chromosomes protein 1): implicated via orthology, IEA based on SMC1 (Dme), SMC1 (Sce), SMC1A (Hsa)
